Organism: Mycobacterium tuberculosis H37Rv
Source: iModulonDB, dataset modulome
Method: independent component analysis of an RNA expression compendium
Expression variance explained: 0.93%

Member genes:
- pks3 (Rv1180): polyketide beta-ketoacyl synthase [Secondary metabolites biosynthesis, transport, and catabolism]
- pks4 (Rv1181): polyketide beta-ketoacyl synthase [Secondary metabolites biosynthesis, transport, and catabolism]
- Rv1184c: hypothetical protein [Cell motility]
- fadD21 (Rv1185c): fatty-acid--CoA ligase FadD21 [Lipid transport and metabolism]
- PPE19 (Rv1361c): PPE family protein PPE19 [Cell motility]
- Rv1638A: hypothetical protein [Transcription]
- Rv2288: hypothetical protein
- narK1 (Rv2329c): nitrate/nitrite transporter [Inorganic ion transport and metabolism]
- Rv2331: hypothetical protein [Energy production and conversion]
- Rv2331A: hypothetical protein [Inorganic ion transport and metabolism]
- aprA (Rv2395A): acid and phagosome regulated protein AprA
- aprB (Rv2395B): acid and phagosome regulated protein AprB
- Rv3312b: hypothetical protein
- Rv3312A: pilin [Function unknown]
- whiB3 (Rv3416): redox-responsive transcriptional regulator WhiB3 [Transcription]
- PPE60 (Rv3478): PE family protein PPE60 [Cell motility]
- lipF (Rv3487c): carboxylesterase LipF [Lipid transport and metabolism]
- Rv3686c: hypothetical protein
- Rv3706c: hypothetical protein
- Rv3767c: S-adenosylmethionine-dependent methyltransferase [Secondary metabolites biosynthesis, transport, and catabolism]
- Rv3822: hypothetical protein [Cell motility]
- papA1 (Rv3824c): acyltransferase [Secondary metabolites biosynthesis, transport, and catabolism]
- pks2 (Rv3825c): phthioceranic/hydroxyphthioceranic acid synthase [Secondary metabolites biosynthesis, transport, and catabolism]

iModulon: PhoP iModulon
Regulator: phoP
Function: Transcription factor that controls response to redox/acid stress, hypoxia, and virulence
Category: Virulence/Persistence
Overlap with the known regulon: precision 7%, recall 65%
